Organism: Homo sapiens
Source: LncTarD

Positively regulated targets (2):
- VEGFA (vascular endothelial growth factor A): Hepatocellular carcinoma, ceRNA(miR-203b-5p), cell proliferation(+);cell migration(+);cell invasion(+);cell viability(+);; PMID 34881629
- WNT3A (Wnt family member 3A): Urinary bladder cancer, cancer progression(+); PMID 30851243

Regulator (lncRNA or gene): LINC00536 (long independently transcribed non-coding RNA 536)
